# CHAGOK1

Organism: Homo sapiens
Source: Harmonizome dataset CCLE Cell Line Gene Mutation Profiles
Set type: cell line
Association: gene-cell line associations by mutation of gene in cell line
Measurement: gene mutation by hybrid capture sequencing

Genes (121):
AAK1, ACACA, ADAM17, ADAMTS2, ADARB2, ADGRG4, AKAP6, AKAP9, ALPK1, ALS2, ARID1A, AURKC, BCL3, BCL9, BLK, BRIP1, CEP43, CIT, CLTCL1, CREB3L2, CRP, CSNK1D, CTBP2, CTSV, CYSLTR2,
DAXX, DYRK1A, EP300, EPHA1, EPHA6, EPHB6, ETV1, F8, FANCM, FAS, FBN1, FGFR3, FLI1, FLNA, FMN2, GLG1, GLYATL2, GNAS, GRAMD1B, GRB7, GRIA3, HLF, HNF1A, IGF1R, ILK,
ITGB6, ITPR1, ITPR2, KTN1, LAMA1, LPP, LRP1B, MAML3, MAP3K1, MAP3K11, MAP3K14, MAPK14, MLLT3, MSH3, MTMR11, MYB, MYO18B, MYO3A, NCAM1, NEK3, NFATC1, NFIA, NKD2, NPR1, NR1H2,
NTRK3, OBSCN, OLFM4, OR2L13, PAPPA, PAX3, PGGT1B, PI4KB, PIK3C2G, PLCB2, PLCG1, PLEKHA5, PMS1, PPP1R3A, PRCC, PRG4, PRKCI, PRKDC, PRRX1, PXK, RAPGEF2, RB1, RECQL4, ROBO2, RPS6KA5,
RPS6KL1, SERPINB4, SLCO4A1, SMC2, SORL1, SPEN, SRC, STAG3, STK31, SULF2, TCF21, TIAM1, TNRC6B, TP53, TRIO, TSC2, TTN, TYK2, VDR, VEGFC, ZAP70
